# piP-body

Organism: Gallus gallus
Source: Gene Ontology annotations
Aspect: cellular component
Evidence codes: IBA biological aspect of ancestor; IEA electronic annotation

A P granule that contains the PIWIL4-TDRD9 module, a set of proteins that act in the secondary piRNA pathway.

Genes annotated directly (2):
- TDRD9 (tudor domain containing 9): located in, IEA
- MAEL (maelstrom spermatogenic transposon silencer): is active in, IBA | located in, IEA

Identifier: GO:0071547
Parent terms: is a P granule
